# histone

Organism: Homo sapiens
Source: Harmonizome dataset Phosphosite Textmining Biological Term Annotations
Set type: biological term
Association: protein-biological term associations by occurrence of biological term in abstracts of publications describing phosphosite on protein
Measurement: association by text-mining

Genes (321):
ABL1 ACACA AICDA AK7 AKT1 AKT2 ANP32A APP AR ARID4A ASF1A ASF1B ATF1 ATF2 ATM AURKA AURKB AURKC BAD BANF1 BCL2L1 BCL3 BCR BIRC5 BLM
BMI1 BRCA1 BRCA2 BRIP1 BUB1 CABLES1 CAMK2B CAMK2D CAMK2G CARM1 CBX1 CBX3 CBX5 CCDC6 CCND1 CDC25B CDC25C CDC6 CDC73 CDCA2 CDCA5 CDCA8 CDH1 CDK1 CDK2
CDT1 CEBPA CEBPB CENPA CENPE CENPT CENPU CETN2 CHEK1 CHEK2 CHUK CIITA CLSPN CREB1 CREBBP CREM CSNK2B CTNNB1 DAXX DEK DSN1 DVL2 DYNC1I2 DYRK1A ELK1
ENPP2 EP300 ESPL1 ESR1 ESR2 ETS1 ETS2 EYA3 EZH2 FGR FOXA2 FOXM1 FOXO1 FOXO3 FYN GIT1 GLI2 GRIA4 GSK3A GSK3B GYS1 H1-1 H1-2 H1-4 H1-5
H1-6 H2AC13 H2AC4 H2AX H2BC1 H2BC15 H2BC27P H2BC3 H3-3A H3-3B H3C1 H3C14 H3C2 H4C1 HDAC1 HDAC2 HDAC3 HDAC4 HDAC5 HDAC6 HDAC7 HDAC8 HDAC9 HIRA HMGA1
HMGN1 HMGN2 HORMAD1 HORMAD2 HSF1 HSPB1 HTT IKBKB INCENP INSR IRF3 IRS1 ITPR2 JAK2 JUN JUNB JUND KAT5 KAT6A KAT7 KCNN4 KIT KLF16 KLF5 KMT2A
KMT5A KPNA2 KRT8 LBR LCP2 LDLRAP1 MACROH2A1 MAP2K1 MAP2K4 MAPK1 MAPK14 MAPK3 MAPK8 MAPKAPK5 MARCKS MBD3 MBD4 MCM2 MDM2 MECP2 MEF2C MEF2D MEN1 MSN MTOR
MYC MYOD1 NBN NCOA1 NCOA3 NCOR1 NDC80 NEK3 NFE2 NFKB1 NFKBIA NPAT NPM1 NR0B2 NR1I2 NR2C1 NR5A1 NRIP1 NRL NSD2 NSUN2 ORC2 PA2G4 PAK2 PDGFRB
PGR PHF8 PIAS2 PIP4K2B PLEC PLK1 PLN POLR2A POU2F1 PPARGC1A PPP1CA PPP1CC PPP1R12A PPP1R14A PPP1R1B PPP1R2 PPP2CA PPP2R5D PRKAA1 PRKACA PRKCB PRKCD PRKCZ PRKD1 PRKD2
PRKD3 PRKDC PRL PRM1 PRM2 PRMT5 PTK2 PTMA RAB34 RAD17 RAD50 RAD9A RARA RB1 RELA REV3L RHOA RIN1 RNF2 RNF20 RNF40 RPA2 RPS6KA1 RPS6KA3 RPS6KA5
RPS6KB1 RPTOR RUNX1 RUNX2 SAMSN1 SATB1 SET SETDB1 SETMAR SGO1 SHC1 SIAH2 SIK1 SIK2 SIRT1 SIRT2 SKP2 SLBP SLC38A3 SMAD2 SMARCC2 SMARCD3 SMC1A SMC3 SMYD2
SMYD3 SP1 SRC SREBF1 SREBF2 SRF STAG2 STAT1 STAT3 STAT4 STAT5A STAT5B STAT6 STK3 STK4 SUDS3 TAB2 TACC3 TAF7 TAL1 TCF3 TDP1 TEK TERF2 TESK1
TLE1 TNP2 TOP2A TP53 TP53BP1 TPM1 TRIM28 TSPYL2 TSSK3 TUBGCP6 UBE2A USF1 VCP VHL VIM WDR77 YWHAB YY1 ZBTB17 ZNF148 ZNF420
